Relations of Homo sapiens NR0B1 in curated interaction databases, through Pathway Commons

NR0B1 interacts with AR (BioGRID/HPRD) [PMID 11875111, 12771131]; ASAH1 (IntAct) [PMID 22927646]; COPS2 (BioGRID/HPRD) [PMID 10713076]; EEF2KMT (IntAct/BioGRID) [PMID 32296183]; ESR1 (HPRD) [PMID 11053406]; ESR2 (HPRD) [PMID 11053406]; ESRRA (BIND/BioGRID/HPRD) [PMID 15604093]; ESRRG (BIND/IntAct/BioGRID) [PMID 15604093, 25416956, 31515488, 32296183]; MYC (BioGRID) [PMID 36424410]; NR1I3 (BioGRID) [PMID 22896671]; NR3C1 (BioGRID) [PMID 18160712, 27803151]; NR5A1 (IntAct/BioGRID/HPRD) [PMID 11459805, 11713202, 14963109, 22927646, 25416956, 25910212 and 1 more]; NRIP1 (BioGRID/HPRD) [PMID 11459805]; PGR (BioGRID) [PMID 12771131]; POU5F1 (BioGRID) [PMID 19528230]; PPARG (BIND/BioGRID/HPRD) [PMID 15604093, 18381063, 19596656, 22843091]; RNF31 (BioGRID) [PMID 19237537]; RORA (IntAct/BioGRID/HPRD) [PMID 16713569]; SNRNP40 (BioGRID) [PMID 37689310]; SNW1 (BIND/BioGRID/HPRD) [PMID 15604093]; SREBF1 (BioGRID/HPRD) [PMID 11713202]; TLE3 (BioGRID) [PMID 37689310].